Disease: anaphylaxis
Species: Homo sapiens
Database: DisGeNET, curated associations
UMLS: C0002792
Class: Disease or Syndrome

Associated genes (4):
- KNG1 (kininogen 1): score 0.36; CTD; 1 papers
- ASPG (asparaginase): score 0.31; CTD; 1 papers
- LTB4R (leukotriene B4 receptor): score 0.30; CTD; 1 papers
- NLRP3 (NLR family pyrin domain containing 3): score 0.30; CTD; 1 papers
